Organism: Homo sapiens
Source: Rat Genome Database disease ontology annotations
Evidence codes: ISO sequence orthology

Genes annotated directly (3):
- TLR2 (toll like receptor 2): ISO PMID:12781911
- TLR4 (toll like receptor 4): ISO PMID:12781911
- TLR7 (toll like receptor 7): ISO PMID:12781911

Disease: Escherichia Coli Meningitis
A form of gram-negative meningitis that tends to occur in neonates, in association with anatomical abnormalities (which feature communication between the meninges and cutaneous structures) or as OPPORTUNISTIC INFECTIONS in association with IMMUNOLOGIC DEFICIENCY SYNDROMES. In premature neonates the clinical presentation may be limited to ANOREXIA; VOMITING; lethargy; or respiratory distress. Full-term infants may have as additional features FEVER; SEIZURES; and bulging of the anterior fontanelle. (From Menkes, Textbook of Child Neurology, 5th ed, pp398-400)
Identifier: DOID:9000889
Synonyms: Escherichia coli Meningitides
Parent terms: is a Escherichia Coli Infections; is a bacterial meningitis
